Organism: Homo sapiens
Source: Orphanet rare diseases and associated genes

Associated genes (1):
- MARS2 (methionyl-tRNA synthetase 2, mitochondrial): disease-causing germline mutation(s), PMID:25754315

Disease: Combined oxidative phosphorylation defect type 25
Combined oxidative phosphorylation defect type 25 is a rare mitochondrial oxidative phosphorylation disorder with decreased respiratory complex I and IV enzyme activities, characterized by hypotonia, global developmental delay, neonatal onset of progressive pectus carinatum without other skeletal abnormalities, poor growth, sensorineural hearing loss, dysmorphic features and brain abnormalities such as cerebral atrophy, quadriventricular dilatation and thin corpus callosum posteriorly.
Identifier: ORPHA:447954
Parent terms: is a Rare syndromic genetic deafness; is a Mitochondrial disorder due to a defect in mitochondrial protein synthesis; is a Neurometabolic disease
